Disease: Leishmaniasis
Species: Homo sapiens
Database: DisGeNET, all sources
UMLS: C0023281
Class: Disease or Syndrome

Score 0.3 or more (9):
IFNG, TNF, IL10, ARG1, IL6, IL18, CRP, MCL1, TNFRSF18

Score below 0.1, mostly text-mined (189):
HSPA4, IL1B, SLC11A1, CXCL10, CCR5, IL17A, TLR2, TLR4, IL32, NLRP3, ANXA1, BAX, BCL2, FCN2, MTOR, HIF1A, IGF1, IL4, LEP, PRDX2, TGFB1, CD163, CD274, HM13, LMLN,
ADA, AHR, AKT1, ALDH1A1, APEX1, APRT, AQP1, ATM, ATP2A3, ATP2B4, ATR, PRDM1, BRCA1, CAPN1, CD1A, CD28, CD86, CD40, CD40LG, CD44, CD69, LRBA, CCR7, CPB1, CST3,
CTLA4, CTSB, CTSL, CYP51A1, DDT, DHFR, DPAGT1, DPP4, DSPP, DUSP4, EEF1B2, EEF2, EGFR, EIF2B1, F2R, FCGR2A, FECH, FLI1, FPR2, G6PD, GAPDH, GCHFR, GCK, GTF3C1, HLA-C,
HMOX1, HSPD1, IFN1@, IFNA1, IFNA13, IFNB1, IL1A, IL9, IL12A, IL12RB1, IL13, ITGA4, ITGAL, JAK2, RPSA, LTA, MBL2, MFAP1, MAP3K10, MNAT1, CD200, MPG, MPL, MPST, MRC1,
MSMB, MST1, MT-CYB, NOS2, PAEP, PHB1, PIK3CA, PIK3CB, PIK3CD, PIK3CG, PLP1, PNOC, PRKAA1, PRKAA2, PRKAB1, MAPK1, MAPK3, MAPK4, EIF2AK2, PSG5, PSMD7, PTHLH, PTPN1, PTPN2, PTPN6,
RPA1, RPS6, CCL2, CCL8, CXCL11, SLC1A5, SLC1A7, SNAP25, SOAT1, SPP1, STAT1, TLR3, UNG, VDR, EZR, TAM, NR0B2, TP63, CDK5R1, ALDH1A2, NR1I2, SPHK1, EIF2B4, EIF2B2, EIF2S2,
HSPB3, SLC7A6, ARHGEF2, AIM2, H6PD, RABEPK, LANCL1, TNFSF13B, EBNA1BP2, CD160, GABARAPL2, GABARAPL1, PRDX5, POLR1A, PABPC1, NOX1, SGSM3, DLL1, FOXP3, HSPA14, CD244, TOLLIP, FBLIM1, MSTO1, FBXW7,
ACSS2, PDXP, GOPC, SLC52A2, TMPRSS13, DCLK3, IL33, CDCA5, PWAR1, ARMH1, HNP1, CCR2, UPK3B, H3P28
